PPM1L (Homo sapiens): relations recorded in MSigDB transcription factor motif sets

PPM1L has its expression controlled by CUX1; ESRRA; FOXO4; LEF1; MEF2A; NF1; PBX1; PITX2; POU3F2; POU6F1.